Relations of Homo sapiens OR2W3 in curated interaction databases, through Pathway Commons

OR2W3 interacts with EGFR (BioGRID) [PMID 28065597]; RHBDD1 (BioGRID) [PMID 33961781].